Set: Cabergoline
Species: Homo sapiens
Database: Harmonizome dataset DrugBank Drug Targets
Description: An N-acylurea that is (8R)-ergoline-8-carboxamide in which the hydrogen attached to the piperidine nitrogen (position 6) is substituted by an allyl group and the hydrogens attached to the carboxamide nitrogen are substituted by a 3-(dimethylamino)propyl group and an N-ethylcarbamoyl group. A dopamine D2 receptor agonist, cabergoline is used in the management of Parkinson's disease and of disorders associated with hyperprolactinaemia. (Chemical Entities of Biological Interest Ontology, CHEBI_3286)
Link: http://www.drugbank.ca/drugs/DB00248
Set type: drug
Association: protein-drug associations by manual literature curation
Measurement: association by literature curation

Genes (21):
HTR1A ADRA1B HTR2A DRD1 ADRA2C CYP3A4 ADRA2A ADRB2 ADRB1 HTR2B HTR2C DRD2 DRD4 HTR1D HTR1B DRD3 DRD5 ADRA2B HTR7 ADRA1A ADRA1D
